ZNF354C (zinc finger protein 354C)
Homo sapiens, ChEA3 tissue library, all tissues

Content: genes co-expressed with the factor in samples of this tissue

Co-expressed genes (300):
PPIHP1, MPDZ, AC005307.3, ZNF615, RP11-851M3.1, NPAP1, QRSL1P3, RP11-281O15.7, MCC, MSANTD2, ZNF404, SMARCAD1, ARRDC3, HSFX1, POGZ, RP11-272L13.4, PJA1, ADAM18, CEP128, RP1-228P16.7, ZNF195, MPPED2, ANGPTL1, STOX2, FBXW2,
CCND2, FBXO42, MOB3B, ZNF300P1, BORA, RBSN, MTND1P32, CWC22, JAM2, TRPC1, CCDC18, FAUP2, EPHA3, MMS22L, KNTC1, RP1-272E8.1, MSH6, GAPDHP55, DUTP2, ZNF425, TMEM200C, AC011295.1, HERC2P2, CEP170, ACKR3,
RP11-212F11.1, REV3L, ABCD3, TUBB2B, AMPH, AC010646.3, MAP2, GRIA1, RP11-409K15.1, ZSCAN23, WDR47, ZMYM4, WDR35, SPIN1, ST8SIA2, GLI3, SLC32A1, MAPK10, LZTFL1, TNKS, HP1BP3, DPYSL5, PBRM1, ADGRB3, PHIP,
UBXN7, EDEM3, RCOR3, ZNF737, CBX5, BMP3, POU3F3, KIAA0232, RP11-562I5.2, BBS9, ABI2, ZNF12, RP11-420K10.1, DMRT3, TTC5, POLK, ZNF736, RTN1, CEP97, HMGXB4, RP11-801G16.2, QKI, WDFY3, RUFY3, KIDINS220,
FOXJ3, PCGF7P, SCRN1, CRMP1, GAL3ST3, RP11-744K17.8, N4BP2, TRIM2, ZNF841, KIF11, TAOK1, TOP3B, APC, FBXO25, ERICH6B, ZFYVE9, FXYD6, KIF1B, CALM2, SUCO, CAMSAP2, ARHGAP21, JAM3, TRIM26BP, ZNF300,
RP11-437B10.1, USP22, SMARCA5, MAP4K5, KLHL9, SUGT1, DNM1P34, TMEM232, UGGT2, MYH10, SACS, ATAT1, SEPTIN7, CLASP2, CLASP1, ARID2, HSF2, FNBP1L, RAB28P5, TRAPPC8, KLF7, RP3-401D24.1, ZNF709, SKIC3, DIXDC1,
NREP, TASOR, COQ6, CCNT2, VGLL3, AC009120.3, DCLK2, KLHDC8A, SEPTIN11, CACHD1, NRXN1, PTPRG, FAM201B, FBXL7, ZFP28, TUBA1A, ROBO1, SKIDA1, HNRNPH3, TSPAN5, CORO2B, AKT3, NBPF1, THAP12, ADGRL2,
AGO1, RANBP6, EIF4EP1, ZEB2, EIF4G3, TMEFF1, OGA, PJA2, NRCAM, CDH2, ZDBF2, BIRC6, ANKMY2, ARHGAP5, UBE3A, PGGT1B, FAT3, DCLK1, RP11-236P24.1, VN1R82P, WSB1, ZFP62, ZNF230, SPDYE8, NECTIN3,
RP11-641A6.5, TBC1D14, MACF1, KAT6B, MAPK8, PNMA1, WDR19, SETBP1, DRP2, KRTAP5-10, MYEF2, FSD1L, KMT2E, VN2R19P, KIF23, TUBB2A, TTC3, GDAP1, ZNF25, POU6F1, C1orf146, KAT6A, DIP2C, CDH4, GPN1,
FEZ1, CLCN3, GTF2I, RC3H2, RP11-136C24.3, ANKRD36, RORB, EFNB2, STAG1, MDM4, FBXO21, KLHL7, ANKRD20A19P, CCDC14, PGAP1, ZNF558, PTPN13, ZNF91, TCF4, DCHS1, SNAPC3, SRGAP2B, CDK19, SOX1, CSRNP3,
CMTR2, VPS13B, ZBTB10, WDR24, PFN2, FZD3, TMTC2, PANK3, MIR1915HG, GFPT2, ZSCAN32, PCDH9, PTN, FER, FAM219B, CTDSPL2, ZFHX4, DYNC1LI2, GSK3B, NBEA, PLEKHA8, SHPRH, DPYSL3, ZFP1, PARP2,
DOK5, SALL2, CAND1, ATP5MC1P4, CCNB2, GPRASP2, AC092881.1, ASAP2, SRFBP1, CKAP5, KIF21A, CDH6, FAM169A, CTD-2510F5.6, ZSWIM6, TRO, EPHA5, USP34, CADM1, CEP290, PCM1, DYRK1A, CAPRIN1, RBFOX2, DDHD2
